# asphyxia neonatorum

Organism: Mus musculus
Source: Alliance of Genome Resources disease annotations
Evidence codes: IEA electronic annotation

A respiratory system disease that is characterized by deprivation of oxygen to a newborn infant that lasts long enough during the birth process to cause physical harm, usually to the brain.

Associated genes (16):
- Gstm2 (glutathione S-transferase, mu 2): implicated via orthology, IEA based on GSTM1 (Hsa)
- S100b (S100 protein, beta polypeptide, neural): marker via orthology, IEA based on S100B (Hsa)
- Osbp (oxysterol binding protein): marker via orthology, IEA based on Osbp (Rno)
- Ercc3 (excision repair cross-complementing rodent repair deficiency, complementation group 3): marker via orthology, IEA based on Ercc3 (Rno)
- Map2 (microtubule-associated protein 2): marker via orthology, IEA based on Map2 (Rno)
- Cert1 (ceramide transporter 1): marker via orthology, IEA based on Cert1 (Rno)
- Htra2 (HtrA serine peptidase 2): marker via orthology, IEA based on Htra2 (Rno)
- Gstt1 (glutathione S-transferase, theta 1): implicated via orthology, IEA based on GSTT1 (Hsa)
- Gpx3 (glutathione peroxidase 3): marker via orthology, IEA based on GPX3 (Hsa)
- Xrcc1 (X-ray repair complementing 1): marker via orthology, IEA based on Xrcc1 (Rno)
- Gstm3 (glutathione S-transferase, mu 3): implicated via orthology, IEA based on GSTM1 (Hsa)
- Hnrnpk (heterogeneous nuclear ribonucleoprotein K): marker via orthology, IEA based on Hnrnpk (Rno)
- Ercc2 (excision repair cross-complementing rodent repair deficiency, complementation group 2): marker via orthology, IEA based on Ercc2 (Rno)
- Gstm6 (glutathione S-transferase, mu 6): implicated via orthology, IEA based on GSTM1 (Hsa)
- Gstm1 (glutathione S-transferase, mu 1): implicated via orthology, IEA based on GSTM1 (Hsa)
- Pdia3 (protein disulfide isomerase associated 3): marker via orthology, IEA based on Pdia3 (Rno)

Identifier: DOID:11088
Synonyms: asphyxia in liveborn infant; birth asphyxia; Perinatal Asphyxia; postnatal asphyxia
Parent terms: is a respiratory system disease; is a Asphyxia; is a Infant, Newborn, Diseases
